Organism: Mus musculus
Source: miEAA, GO Annotations mature

microRNAs (1):
- mmu-miR-19b-3p

microRNA set: positive regulation of cell population proliferation (GO:0008284)
